Organism: Homo sapiens
Source: ChEA3 tissue library, osteoblast
Content: genes co-expressed with the factor in samples of this tissue

Co-expressed genes (300):
AC093642.5, VIRMA, ZNF571, ABO, ZNF471, SCAPER, CDC40, UBE2Q2P2, MYORG, PRDM9, PIPOX, RCC2P4, ABHD18, KMO, CTD-2311M21.2, OR10P1, METTL6, ZNF200, MYRIP, RP11-484L7.1, THAP6, ALG11, CHP2, SCAI, ZNF527,
ZFP82, INTU, HLA-L, ZNF654, C2orf92, RMP64, WFIKKN2, DHX40, TPTE2P2, EFCAB3, USP29, ABCC6, TCAF2, TESPA1, FAM47E, ZNF611, DNAH6, FSTL4, RP11-379P1.4, LGALS12, RP11-557J10.3, IKZF2, AOX3P, ZNF233, RBPMSLP,
IGFL4, LILRB4, ADRB3, FAM186A, FER1L5, MTARC1, FABP5P5, ZNF670-ZNF695, ORC2, TMEM221, TBC1D32, HTN1, NRDE2, DCAF8L1, RBBP4P4, M1AP, CFL1P1, OPN5, SEC14L6, DNAH12, PIK3C3, SHISAL2B, WDR93, TMPRSS11GP, ZNF675,
KRT18P62, FAM227B, NEDD4, SEC14L5, DDX50, SLC25A39P1, AMER3, ALOX12P2, EYA3, FBXO15, KCNV1, RGR, ODF2L, POTEC, RP11-526A4.1, AL596220.1, C4BPB, OR11G2, NPAP1, LRRC37A4P, PNOC, ZNF429, ONECUT3, RP11-455G16.1, PIK3C2G,
REPS2, ZBP1, RP1-130L23.1, STK33, RP11-749H20.3, CAPS2, IQCF3, RP11-793H13.12, EFHC1, ACSM2A, FCRL5, UTS2B, TMEM67, WFDC5, AQP12A, ELL2P4, TAAR2, CLN5, TNR, FBXO40, GPR6, KCNE1, CASP8, TFCP2L1, RSPH3,
RP5-1063M23.3, OTC, GTF2IP7, ACOXL, FGF13, CCDC162P, ASB4, SULT1C5P, ACSBG1, ZNF37A, TMC2, SLC22A12, RP11-51L5.5, CYP46A1, SERPINA10, RORC, TAF1B, MRPS17P1, SYN3, C10orf53, CTD-2554C21.2, TEX9, RP11-210K20.6, KLK15, CFAP69,
B4GALNT2, CRLF3, PTPN5, RP11-381O7.3, LRRC57, PARP8, RP11-444E17.6, SPICE1, OR52E2, AC008072.1, ZDBF2, RP11-182N22.7, IGLC4, SHISAL2A, ZNF431, HMGN1P12, ADAM28, ADH4, SLC35A3, RP11-124L9.2, ZNF568, AC018717.2, CCDC125, GOLGA2P5, UBXN7,
DMRTB1, RPL7L1P10, GTF2H2, SHISA9, ZNF292, RPL7L1P9, FTO, PCDH15, GTF2IRD2, CCNG2, RP11-646I6.3, RP13-619I2.2, MTCO3P15, EYS, TTC16, CTCFL, LRRC74B, LPO, ALDH8A1, RAPGEF6, CSMD3, CEP192, AS3MT, NOX5, FCGR2B,
SLC30A6, ZNF385C, ERVW-1, CD180, ANKRD36BP2, PLIN5, FAM227A, ZNF546, VENTXP7, UNC80, INSL6, STX7, ELK1P1, PDE6A, RP11-726G1.1, POTEB, AKR1B15, OR10K2, ZNF169, MEGF11, RPAP2, RCHY1, NADK2, KRT8P49, CPN2,
RD3, CFTR, USP8, MYO1A, ZNF606, FAM228B, ATXN3, ANKRD20A19P, FAM161B, TAC4, RP11-536C10.3, PCDHA4, CCDC30, NATP, KIAA2012, ZNF766, RP11-492M19.3, MTND1P16, CHMP1B2P, PRDM7, PRKCI, KCNT1, ZNF717, ADGRF1, GALR1,
SLC29A4, NEK5, RP11-1023L17.2, ANKRD36P1, AC015922.5, PPP1R21, ANKUB1, RP11-719K4.7, CD8A, DELEC1, PLEKHD1, AC004076.7, TPTE2P1, ATP1B1P1, AC005178.1, CTC-523E23.10, OR51A4, OR5AW1P, RP11-161P17.2, SAGE2P, ANXA13, DIPK2B, GULOP, RP11-234P3.4, DDHD2,
SMAD5, GPR155, NDUFB9P1, GRHL2, GIPR, ESCO1, TMPRSS4, FAM153B, REL, RP11-188P8.3, CHST4, ATP9B, CEP57L1, KTN1, ART1, RDH16, RP11-804H8.5, ZNF382, SNX14, OR7C1, ATP10B, CCDC169, OPRD1, GADL1, CYP4A11

Transcription factor: RFX4 (regulatory factor X4)
